Organism: Gallus gallus
Source: Gene Ontology annotations
Aspect: biological process
Further genes annotated only to more specific terms: 1482
Evidence codes: IBA biological aspect of ancestor; IEA electronic annotation

Genes annotated directly (1):
- A0A8V0WZD0: involved in, IBA; IEA

Genes annotated directly: involved in, IEA (36):
A0A8V0Y5L9 LOC100858177 LOC121106526 A0A8V0XVQ3 F7 PINK1 A0A8V1A7Z6 NFAT5 GGT5 NUDT15 MUTYH BCL2L1 APOD DNAJA3 LOC121108631 IFNKL1 UBXN6 A0A8V0YIQ0 MLH1 IFNW1 RASA3 TMEFF2 LOC768614 IKBKE ALOX5
YARS HYOU1 EIF2AK1 UHRF1 LOC776018 MAP1LC3C A0A8V0YIF6 WIPI2 IFNA3 A0A8V0Y5K4 CUL3

GO term: response to stress
Any process that results in a change in state or activity of a cell or an organism (in terms of movement, secretion, enzyme production, gene expression, etc.) as a result of a disturbance in organismal or cellular homeostasis, usually, but not necessarily, exogenous (e.g. temperature, humidity, ionizing radiation).
Identifier: GO:0006950
Parent terms: is a response to stimulus
Child terms with annotated genes: response to hypoxia (80); response to ischemia (5); muscle hypertrophy in response to stress (1); defense response (418); response to osmotic stress (21); response to oxidative stress (155); response to sterol depletion (8); response to heat (48); response to cold (15); response to water deprivation (1); response to wounding (143); negative regulation of translational initiation in response to stress (2); positive regulation of translational initiation in response to stress (1); cellular response to stress (905); multicellular organismal response to stress (10); response to fluid shear stress (10); response to immobilization stress (1); response to topologically incorrect protein (70); response to starvation (115); response to nitrosative stress (2); response to hydrostatic pressure (1); response to hyperoxia (4); response to caloric restriction (1); stress response to metal ion (9)
